abcg2
Homo sapiens, Harmonizome dataset GeneRIF Biological Term Annotations

ATP-binding cassette, sub-family G (WHITE), member 2 (Junior blood group). The membrane-associated protein encoded by this gene is included in the superfamily of ATP-binding cassette (ABC) transporters. ABC proteins transport various molecules across extra- and intra-cellular membranes. ABC genes are divided into seven distinct subfamilies (ABC1, MDR/TAP, MRP, ALD, OABP, GCN20, White). This protein is a member of the White subfamily. Alternatively referred to as a breast cancer resistance protein, this protein functions as a xenobiotic transporter which may play a major role in multi-drug resistance. It likely serves as a cellular defense mechanism in response to mitoxantrone and anthracycline exposure. Significant expression of this protein has been observed in the placenta, which may suggest a potential role for this molecule in placenta tissue. Multiple transcript variants encoding different isoforms have been found for this gene. [provided by RefSeq, Apr 2012] (NCBI Entrez Gene Database, 9429)

Set type: biological term
Association: gene-biological term associations from literature-supported statements describing functions of genes
Measurement: association by literature curation

Genes (81):
- ABCA3 (ATP binding cassette subfamily A member 3)
- ABCB1 (ATP binding cassette subfamily B member 1)
- ABCB6 (ATP binding cassette subfamily B member 6 (LAN blood group))
- ABCC1 (ATP binding cassette subfamily C member 1 (ABCC1 blood group))
- ABCC2 (ATP binding cassette subfamily C member 2)
- ABCC3 (ATP binding cassette subfamily C member 3)
- ABCC4 (ATP binding cassette subfamily C member 4 (PEL blood group))
- ABCC5 (ATP binding cassette subfamily C member 5)
- ABCG2 (ATP binding cassette subfamily G member 2 (JR blood group))
- ABCG4 (ATP binding cassette subfamily G member 4)
- ABCG5 (ATP binding cassette subfamily G member 5)
- ABCG8 (ATP binding cassette subfamily G member 8)
- AHR (aryl hydrocarbon receptor)
- AKR1C3 (aldo-keto reductase family 1 member C3)
- AKT1 (AKT serine/threonine kinase 1)
- ALB (albumin)
- APOE (apolipoprotein E)
- BMI1 (BMI1 proto-oncogene, polycomb ring finger)
- BRAF (B-Raf proto-oncogene, serine/threonine kinase)
- BSG (basigin (Ok blood group))
- CCNH (cyclin H)
- CD44 (CD44 molecule (IN blood group))
- CXCR4 (C-X-C motif chemokine receptor 4)
- CYP2C9 (cytochrome P450 family 2 subfamily C member 9)
- CYP3A5 (cytochrome P450 family 3 subfamily A member 5)
- DCK (deoxycytidine kinase)
- E2F1 (E2F transcription factor 1)
- EGFR (epidermal growth factor receptor)
- EPAS1 (endothelial PAS domain protein 1)
- FLT3 (fms related receptor tyrosine kinase 3)
- FLT4 (fms related receptor tyrosine kinase 4)
- GLI1 (GLI family zinc finger 1)
- H2AX (H2A.X variant histone)
- HSD17B2 (hydroxysteroid 17-beta dehydrogenase 2)
- IL1B (interleukin 1 beta)
- KLF4 (KLF transcription factor 4)
- KLF5 (KLF transcription factor 5)
- KRT5 (keratin 5)
- LGR5 (leucine rich repeat containing G protein-coupled receptor 5)
- LRP2 (LDL receptor related protein 2)
- MGMT (O-6-methylguanine-DNA methyltransferase)
- MIR142 (microRNA 142)
- MIR145 (microRNA 145)
- MIR212 (microRNA 212)
- MIR328 (microRNA 328)
- MIR519C (microRNA 519c)
- MIR520H (microRNA 520h)
- MKI67 (marker of proliferation Ki-67)
- MSX2 (msh homeobox 2)
- MTHFR (methylenetetrahydrofolate reductase)
- NFE2L2 (NFE2 like bZIP transcription factor 2)
- NR1I2 (nuclear receptor subfamily 1 group I member 2)
- NR1I3 (nuclear receptor subfamily 1 group I member 3)
- PDPN (podoplanin)
- PGR (progesterone receptor)
- PIK3CA (phosphatidylinositol-4,5-bisphosphate 3-kinase catalytic subunit alpha)
- POU5F1 (POU class 5 homeobox 1)
- PPARG (peroxisome proliferator activated receptor gamma)
- PROM1 (prominin 1)
- PROX1 (prospero homeobox 1)
- PTEN (phosphatase and tensin homolog)
- RACK1 (receptor for activated C kinase 1)
- REPS1 (RALBP1 associated Eps domain containing 1)
- SALL4 (spalt like transcription factor 4)
- SHH (sonic hedgehog signaling molecule)
- SLC15A1 (solute carrier family 15 member 1)
- SLC22A1 (solute carrier family 22 member 1)
- SLC22A12 (solute carrier family 22 member 12)
- SLC2A9 (solute carrier family 2 member 9)
- SLCO1B1 (solute carrier organic anion transporter family member 1B1)
- SOX2 (SRY-box transcription factor 2)
- SP1 (Sp1 transcription factor)
- SP3 (Sp3 transcription factor)
- STARD7 (StAR related lipid transfer domain containing 7)
- TEK (TEK receptor tyrosine kinase)
- THY1 (Thy-1 cell surface antigen)
- TNF (tumor necrosis factor)
- UGT2B15 (UDP glucuronosyltransferase family 2 member B15)
- UGT2B17 (UDP glucuronosyltransferase family 2 member B17)
- VEGFA (vascular endothelial growth factor A)
- WNT5A (Wnt family member 5A)
